GO term: neuropeptide hormone activity
Species: Xenopus laevis
Database: Gene Ontology annotations
Description: The action characteristic of a neuropeptide hormone, any peptide hormone that acts in the central nervous system. A neuropeptide is any of several types of molecules found in brain tissue, composed of short chains of amino acids; they include endorphins, enkephalins, vasopressin, and others. They are often localized in axon terminals at synapses and are classified as putative neurotransmitters, although some are also hormones.
Identifier: GO:0005184
Synonyms: neurohormone
Parent terms: is a hormone activity; is a neuropeptide activity
Child terms with annotated genes: neurohypophyseal hormone activity (4)
Aspect: molecular function
Evidence codes: IEA electronic annotation

Genes annotated directly: enables, IEA (17):
- adcyap1.S (adenylate cyclase activating polypeptide 1 (pituitary) S homeolog)
- nts.L (neurotensin L homeolog)
- MGC145330.S (uncharacterized protein MGC145330 S homeolog)
- adcyap1.L (adenylate cyclase activating polypeptide 1 (pituitary) L homeolog)
- ghrh.L (growth hormone releasing hormone L homeolog)
- nts.S (neurotensin S homeolog)
- xt6l.L (XT-6 like precursor L homeolog)
- spx.L (spexin L homeolog)
- MGC145330.L (uncharacterized protein MGC145330 L homeolog)
- vip.L (vasoactive intestinal peptide L homeolog)
- cartpt.L (CART prepropeptide L homeolog)
- cartptl.S (CART prepropeptide like S homeolog)
- vip.S (vasoactive intestinal peptide S homeolog)
- cck.S (cholecystokinin S homeolog)
- cck.L (cholecystokinin L homeolog)
- cartptl.L (CART prepropeptide like L homeolog)
- vgf.L (VGF nerve growth factor inducible L homeolog)

Further genes annotated to more specific terms (4):
- oxt.S (oxytocin/neurophysin I prepropeptide S homeolog)
- avp.S (arginine vasopressin S homeolog)
- avp.L (arginine vasopressin L homeolog)
- oxt.L (oxytocin/neurophysin I prepropeptide L homeolog)
